Set: neoplasm of fatty tissue
Species: Homo sapiens
Database: Harmonizome dataset HPO Gene-Disease Associations
Description: A tumor (abnormal growth of tissue) of adipose tissue. (Human Phenotype Ontology, HP_0200013)
Link: http://compbio.charite.de/hpoweb/showterm?id=HP:0200013
Set type: phenotype
Association: gene-phenotype associations by mapping disease genes to disease phenotypes
Measurement: association by data aggregation

Genes (44):
- ABCC6 (ATP binding cassette subfamily C member 6)
- AKT1 (AKT serine/threonine kinase 1)
- ALX3 (ALX homeobox 3)
- AP2S1 (adaptor related protein complex 2 subunit sigma 1)
- APC (APC regulator of Wnt signaling pathway)
- CDKN1A (cyclin dependent kinase inhibitor 1A)
- CDKN1B (cyclin dependent kinase inhibitor 1B)
- CDKN2B (cyclin dependent kinase inhibitor 2B)
- CDKN2C (cyclin dependent kinase inhibitor 2C)
- CYP27A1 (cytochrome P450 family 27 subfamily A member 1)
- DDIT3 (DNA damage inducible transcript 3)
- FLCN (folliculin)
- FUZ (fuzzy planar cell polarity protein)
- GNA11 (G protein subunit alpha 11)
- KLLN (killin, p53 regulated DNA replication inhibitor)
- LEMD3 (LEM domain containing 3)
- LIPA (lipase A, lysosomal acid type)
- LMNA (lamin A/C)
- MEN1 (menin 1)
- MT-CO1 (mitochondrially encoded cytochrome c oxidase I)
- MT-CO2 (mitochondrially encoded cytochrome c oxidase II)
- MT-CO3 (mitochondrially encoded cytochrome c oxidase III)
- MT-ND1 (mitochondrially encoded NADH dehydrogenase 1)
- MT-ND4 (mitochondrially encoded NADH dehydrogenase 4)
- MT-ND5 (mitochondrially encoded NADH dehydrogenase 5)
- MT-ND6 (mitochondrially encoded NADH dehydrogenase 6)
- MT-TF (mitochondrially encoded tRNA phenylalanine)
- MT-TH (mitochondrially encoded tRNA histidine)
- MT-TK (mitochondrially encoded tRNA lysine)
- MT-TL1 (mitochondrially encoded tRNA leucine 1 (UUA/G))
- MT-TP (mitochondrially encoded tRNA proline)
- MT-TQ (mitochondrially encoded tRNA glutamine)
- MT-TS1 (mitochondrially encoded tRNA serine 1 (UCN))
- MT-TS2 (mitochondrially encoded tRNA serine 2 (AGU/C))
- MT-TW (mitochondrially encoded tRNA tryptophan)
- NR4A2 (nuclear receptor subfamily 4 group A member 2)
- PIK3CA (phosphatidylinositol-4,5-bisphosphate 3-kinase catalytic subunit alpha)
- PTEN (phosphatase and tensin homolog)
- SDHB (succinate dehydrogenase complex iron sulfur subunit B)
- SDHC (succinate dehydrogenase complex subunit C)
- SDHD (succinate dehydrogenase complex subunit D)
- SPRED1 (sprouty related EVH1 domain containing 1)
- VANGL1 (VANGL planar cell polarity protein 1)
- VANGL2 (VANGL planar cell polarity protein 2)
